# ZBED2 (zinc finger BED-type containing 2)

Organism: Homo sapiens
Source: ChEA3 tissue library, upper GI
Content: genes co-expressed with the factor in samples of this tissue

Co-expressed genes (300):
GYS2, KRT79, RP11-181C21.4, PSMC1P10, PNLIPRP3, AC006449.1, AC006449.2, EIF4BP3, THEM5, PLA2G12AP1, PKMP2, AC000089.3, TMPRSS11E, CH17-12M21.1, DSG1, FREY1, FNDC8, FETUB, IMMTP1, C10orf62, DEFB104B, ZDHHC20P4, XBP1P1, RP11-173G21.1, ERO1A,
RP11-478C1.8, MRPS10P2, DEFB104A, TBC1D3JP, CICP2, DPRXP5, RP11-288C17.1, CICP17, RP11-210K20.6, RP11-451O18.1, EIF4A2P1, E2F3P1, RP11-257I8.1, SYF2P2, ABC12-47964100C23.1, RP3-437C15.1, RP11-274J7.3, KCTD9P2, GIMAP3P, RP11-62J1.3, RP11-792A8.3, RP11-293A21.2, AC003002.6, MYOD1, KLK10,
IL36B, RP11-598O12.1, GPR151, ILF2P1, SHLD2P3, HSPA8P9, DDX18P5, AP004289.1, OTOP2, RP11-651P23.4, GOT2P2, TMPRSS11D, GPR75, IFNE, EEF1A1P10, EPGN, ATP13A4, CLDN17, S100A14, MAL, ME1, AIF1L, UPK3BP1, CWH43, MXD1,
ALOX12, RP11-425L10.1, IL36A, SERPINB11, SCEL, FHIP1A, ADGRF4, IL36R, SPRR2A, CSTA, RP11-315D13.1, GJB6, IL1RN, CERS3, SERPINB1, FLG, CRYBG1, SPRR3, BZW1P2, URGCP-MRPS24, ESRP1, TMPRSS11A, CCNYL1, TMPRSS11B, CH507-9B2.4,
DOCK9, MPZL2, CRNN, ZNF365, TDRD15, BUB1B-PAK6, KCNJ5-AS1, GALNT14, PGLYRP3, SPRR2D, SLC25A6P2, SPINK5, SDR16C5, RP11-96C23.12, FDPSP2, H2AZP3, A2ML1, ERMP1, KLK7, EMP1, TTC9, KLK8, RP11-340I6.6, TRIM16L, KLK13,
CD1E, TGM3, DUSP5, CRISP3, IL13RA1, CTSG, ECM1, DENND2C, SERPINB5, UPP1, CAST, CKMT1A, GBP6, KLK11, RP11-510I21.1, KRT78, SCNN1B, SAMD9, RP11-368J22.2, ATP6V0A4, PLS3, ANXA1, EHF, DIO2, POF1B,
DSC2, NUDT4B, NUDT4P2, FAM135A, RPL21P12, CPA4, MUC21, KPRP, BMAL2, WFDC12, RANBP9, LYPD3, DEFB103B, NIBAN2, TJP1, SERPINB13, RPSAP46, CD207, BIVM-ERCC5, RPL4P2, MINK1, GNAT2, BPIFB2, GRHL3, CLCA2,
MFSD1, GRHL1, RP11-61N20.3, NIPAL1, S100A2, CYP2C18, PADI1, ESPL1, DSG3, DEFB103A, LCE3A, CXCR2, MBOAT2, GJB2, EYA2, PGD, SBSN, LNX1, KRT16P3, SPRR1A, IGKV2D-29, PPP4R1, SPRR1B, CIMAP2, SPTLC1,
SQOR, TIAM1, ACTR3, CRCT1, SMR3B, SPRR2E, SPRR2B, TGM5, SLC25A43, PPP2R2C, MYO1E, TMEM154, IVL, KLK12, HOPX, DUOX1, NCCRP1, ADH7, SLK, CH17-262H11.1, KRT4, CNOT1, TNPO1P3, NDST1, CEACAM1,
XG, CPA3, DUOXA1, PRDM1, RP11-1223D19.2, IQGAP1, DSG4, PPL, NAMPTP1, DNAJC5, RAB10, CNFN, SEC24C, USH1G, CTD-2132N18.3, KLK5, WNK1, VAV3, CAPN14, YOD1, HMGCS1, FAT2, RHOD, HTATIP2, SLC66A1LP,
KRT13, MYOZ1, MREG, KLK6, IL18, ETF1, CD3E, CLIP1, PKP1, ACP3, ZNF185, TDRD7, ATP2A2, CYP4F35P, TGM1, SORT1, CLCA4, ABLIM1, IGFL1, ZNF770, ACOX1, NT5C2, NLRX1, SERPINB3, BHLHE40,
IPPK, IFFO2, PFKFB2, ANXA11, CSTB, CRYBG2, PTK6, S100A16, TGFA, HNRNPRP1, GARS1, DHRS9, ANXA2P2, DIAPH1, PGM2, UGT1A7, MBD2, DSC3, LCN1, KCNK7, SACK1B, PLEKHM1, PADI3, EPHA2, RP3-514P16.1
